CYP27B1 (Homo sapiens): relations recorded in curated interaction databases

CYP27B1 interacts with DDX39A (BioGRID) [PMID 32393512]; E2F1 (BIND) [PMID 11799066, 12629508]; PSMG3 (BioGRID) [PMID 33961781]; RB1 (BIND) [PMID 12629508].